Organism: Homo sapiens
Source: Human Phenotype Ontology gene annotations

Genes with this phenotype in their diseases (1):
- PIEZO1 (piezo type mechanosensitive ion channel component 1 (Er blood group)): dehydrated hereditary stomatocytosis with or without pseudohyperkalemia and/or perinatal edema (OMIM:194380)

Phenotype: Exercise-induced hemolysis
A form of hemolytic anemia that can be triggered by exertion.
Identifier: HP:0005535
Parent terms: is a Hemolytic anemia
